Phenotype: Homonymous hemianopia
Species: Homo sapiens
Database: Human Phenotype Ontology gene annotations
Identifier: HP:0030516
Synonyms: Homonymous hemianopsia
Parent terms: is a Hemianopia

Genes with this phenotype in their diseases (1):
- AMACR (alpha-methylacyl-CoA racemase): Congenital bile acid synthesis defect type 4 (ORPHA:79095, occasional)
